Dynamin superfamily
Homo sapiens, HGNC gene groups

The dynamin superfamily comprises an assortment of multi-domain GTPases, found from bacteria to man, that are distinguished from typical GTPases of the Ras, Rab and G-protein families by their modular structure, relatively large size (>70 kDa), and low affinity for guanine nucleotides. In addition, they display a conserved propensity to self-assemble into polymeric arrays, the dynamics of which are regulated by an autonomous, assembly-stimulated GTPase activity. References: PMID:15040446, PMID:29689225.

Identifier: HGNC group 3567
Parent terms: subgroup of GTPases
Child terms with annotated genes: Guanylate binding proteins (GBP) (7); Atlastins (ATL) (3); Mitofusin family (MFN) (2); MX dynamin like GTPase family (MX) (2); Dynamins (DNM) (3)

Members (2):
- DNM1L (dynamin 1L)
- OPA1 (OPA1 mitochondrial dynamin like GTPase)

Further genes annotated to more specific terms (17):
ATL1, ATL2, ATL3, DNM1, DNM2, DNM3, GBP1, GBP2, GBP3, GBP4, GBP5, GBP6, GBP7, MFN1, MFN2, MX1, MX2
